Relations of Homo sapiens RAX in MSigDB transcription factor motif sets, through Pathway Commons

RAX has its expression controlled by CDX2; CRX; LHX3; MAZ; PDX1; PITX2; VSX1.